Organism: Homo sapiens
Source: Probes & Drugs

Targets (4):
- KDR (kinase insert domain receptor): biochemical pActivity 5.07
- KIT (KIT proto-oncogene, receptor tyrosine kinase): biochemical pActivity 5.7
- MAPK14 (mitogen-activated protein kinase 14): biochemical pActivity 8.96
- MAPK9 (mitogen-activated protein kinase 9): biochemical pActivity 5.32

Compound: PD085164
